Organism: Homo sapiens
Source: Harmonizome dataset JASPAR Predicted Human Transcription Factor Targets 2025
Set type: transcription factor
Association: target gene-transcription factor associations predicted using known transcription factor binding site motifs
Measurement: association by computational motif search

Genes (1716):
AKAP17A, H4C15, DDI2, H3C7, GABRA1, PRR20E, COPS2, OR4K17, PMEL, ITGA10, API5, TAAR8, HTR3E, GOLGA8N, ZFHX4, GOLGA8T, ZNF536, SSU72L6, ASMT, OR8I2, OR4K14, CANT1, OR11H1, OR11H12, MEF2C,
MRPL48, SLC9A4, ABCB1, GOLGA8H, GOLGA8J, DUXB, CCDC152, STRADB, OR4Q2, TMEM178A, PLN, DEFB112, OR4K2, FCER1A, ADAMTS13, NOX3, ADH7, SSU72L5, OR5AR1, ADGRL2, SLC19A1, PIK3C2G, PCDHB11, ZFP37, PCDHA4,
OR4C16, DLC1, TMPRSS4, DOT1L, PP2D1, PDK4, OR8H2, ETFRF1, DNAI7, GPR141, FGF12, OR8U1, RIPOR1, RFPL4AL1, RFPL4A, PMF1-BGLAP, TRAPPC3L, OR5L1, VPS72, GMNN, GRIA1, MAPRE2, FCRLB, TUSC3, PCDHA10,
SLC25A46, CD200R1, ENTHD1, SMARCAD1, CLDN12, TMEM225B, OR5L2, TRIM64, FYCO1, ERMP1, OR5H6, SPTA1, GIMAP2, NR2F2, DSCAM, OR1C1, CTIF, CFHR3, NEO1, PCDHB14, GPRC6A, LYG2, OR4P4, TAS2R10, DMXL1,
POLR1B, EYS, OR2L2, CYLC2, OPN5, PAPOLG, GOLGA8Q, TRIM6-TRIM34, CSDE1, GLMN, REXO2, FSTL5, SLCO1B1, CYLC1, H2BC4, TAFA2, PCDHGB4, GALNT5, OR6K6, PLEKHG7, OR4Q3, UBAP1L, OR8A1, OR6C68, LY6S-AS1,
OR52J3, OR4N5, PRRG4, OR5A2, ZNF701, OR8J1, TARP, SCYGR2, RNF7, CST8, ZFAND2B, OR2L5, WDR76, MFAP1, SLC15A5, RRAGB, ZMPSTE24, ASB11, TRPM8, KIF2B, FAM47E-STBD1, OR4L1, TAAR9, SLC38A1, TRAFD1,
OR10K2, NPVF, GRID2, OR14J1, RNASE9, METTL2B, SAMD9L, KLB, RBM33-DT, GJE1, PDE8B, PEX7, SCYL2, BUB1B-PAK6, DLX1, TRPA1, WWTR1, OR2L3, OR8K1, STEAP2, CSN1S1, PRXL2A, GRAMD2B, ARTN, MSR1,
DEFB114, IFNG, ARHGEF26, SLC26A3, VSIG2, RNF20, OR4M2B, PGAP4, ETFBKMT, OR8J3, TPBG, S100G, COL14A1, ACSS3, MGA, KLHL41, KRT222, UBQLNL, ERC2, POSTN, CASP1, IDO2, GHRHR, CLDN14, SFTA2,
SLC38A9, CERKL, OR10G7, MC2R, CATSPERB, MYH4, MAPK6, FUNDC2, TCEAL2, ZNF705A, SMR3A, IFNE, GIMD1, OR4K5, KLRC1, MRNIP, COPS3, OR2G3, NKAPD1, DKK2, PBX1, TEK, CFC1, FUBP3, KRTAP4-9,
GTPBP8, LOC100996750, HYAL4, TMEM106A, CCR2, DRC8, TBCA, MYH10, OR6K3, IMPG2, STATH, IL20RB, ZNF484, NECAP1, OR52B4, ZEB2, DMAC1, ITPRID1, DCN, IBSP, TLR10, TDP1, THEMIS, TNFSF15, COL4A2,
OR5P2, IL31RA, CSF1, NNT, DSG4, KRT28, LYRM9, RGS21, OR14K1, CHGA, CLEC1B, PNN, SEH1L, ASB15, BARHL1, SELENOI, TM9SF4, ABCA10, TRIM49D2, MBNL2, TAAR6, ERVV-1, SSU72L3, TRIM51, SNTG1,
STARD5, TP53RK, TMPRSS11B, DEFB108B, DAZL, IQCF5, TMEM106B, ATP6V0D2, SMCP, PTRH2, CWC27, AGAP4, C8A, ZC3H11B, OR6C65, PCDHGC3, FMC1-LUC7L2, PPIAL4E, KLRC4, SPATA18, FHL5, ZNF22, UBE2E3, OR52E4, ANKRD22,
TLR7, OR14L1, TNFRSF19, DPPA3, WASHC3, SPRYD4, CACNG8, GMNC, ETNK1, CPNE2, OR4F17, NIPSNAP3A, TRIP4, LIPI, FAABTP, OR10K1, PCLAF, TSPAN19, STARD3NL, CHCHD2, SCO1, SULT1E1, IL15, LRRN3, OR9I1,
TRIM22, LRRIQ1, ASB14, NBPF19, GFRA1, VANGL2, CRYAB, OR7C2, CDKL4, MIPEP, UBA3, NDNF, OR2AP1, OR6Y1, KRT24, CNTNAP2, OR4C6, GOLGA1, DNM3, GJA8, FABP9, ZRANB1, CLEC17A, ZNF124, FOXC2,
FMO4, DEFB130A, GSTA5, C6orf89, IFNAR1, APOOL, SLCO1B3, CAPN7, FAM240A, TEAD1, BMPER, ITM2B, PCDHGB7, BPIFC, OR10G8, MACC1, ZNF235, HECTD2, AMTN, IQCJ, RXFP2, PCDHA5, HLA-DQB2, RAPGEF3, CRNKL1,
GFRAL, GABRR2, NPFFR2, PLGLB2, IL33, OR5I1, NMUR2, CLCN5, ARHGEF10L, SERF1A, SERF1B, ADAD1, DMAP1, TRPS1, TMPRSS11D, IMMP1L, PABPC5, FMO3, TRPC1, TNFRSF11B, CMKLR2, MIURF, SPATA31F1, GPHRA, RGS18,
GRWD1, PITRM1, TAX1BP1, GTPBP1, KCNJ2, CRISP2, SNRPN, CLEC3B, IMPG1, SPDYE8, DORIP1, GSTA2, ABCB5, HESX1, VHL, OR2M3, PAMR1, GULP1, VAPB, FLG2, METTL2A, CREB5, OR9K2, CENPF, DEFB105B,
NAALAD2, MAGED2, TMEM63B, DUSP12, OR11H7, CFHR4, RALGPS2, TBL1X, KRTAP6-2, NPIPB6, CNOT10, ZNF195, SUGCT, OR7A5, RGS1, MUC15, ERCC1, DEFB107B, SLC13A1, DUSP28, PRKG1, CLCA4, ZBED3, NUP133, A1CF,
GABRG2, GABRG1, MMP10, SNX12, CLEC2D, PRR27, GYS2, GUCY2D, OR13D1, TTC39C, CD163L1, CXXC4, CUTC, ATP11C, OR7C1, PTP4A1, POU2F1, OSTN, LEKR1, RPS8, NEBL, CFAP73, IGSF6, PCDHGA7, COL28A1,
MPZL3, BCAS2, ZBED1, EI24, NEUROD6, MS4A6E, ALG10B, FAM240B, CALHM6, CHRM5, TRPC5OS, OR10X1, FPGT-TNNI3K, DCTN6, KLHL4, TRIM24, PM20D1, ANGPTL3, METTL21C, CAP1, LRRC69, SLC35B1, OR51G2, PYDC2, LRRC70,
HTR3B, ZC3HAV1, JHY, CPHXL, TMEM252, EFCAB11, OR8B8, OR5B2, XIRP2, PHLPP1, FUT5, MMP1, ADAM28, OR4M1, MYO1B, TRO, CARD18, RAB44, PCDHA6, PCDHB13, OR6C2, ITFG1, DTX4, SLC9A9, LGSN,
MGAT4C, CEP128, RBMX, OR4F15, OR5AL1, OR2A7, MRPS35, PCNX4, SLC18A1, SOS1, ZIM3, SMIM18, MLIP, PRRX1, FAM171B, STAP1, CD9, SEMA3A, SPC25, ITGA2, LRRC28, RAB33B, SERPINB3, SERPINB4, INPP1,
ARL13A, TRAK2, EPGN, PKIB, CDH18, SERINC1, OR5H15, HHLA1, KRTAP20-4, CTLA4, OR51V1, DEFB113, TRIM23, SCN3A, ATXN7L3B, FBXL15, RNF133, NAPG, ERMARD, IAH1, NUSAP1, FPR1, PCDHGA10, GSPT2, SERTAD4,
VIM, OR2J1, NUP205, PCCB, PRPF38B, OR52E1, PRR23D2, CWC22, CXCL10, POLG2, WDCP, DYNLT2, SPATA31G1, TMC5, PI3, P2RY12, OMD, ZKSCAN2, DEFB127, NEUROD1, SPINT4, MYRFL, ANKEF1, MRPL54, OR11H4,
CSRP3, SHPRH, PRAMEF7, NOX5, TCEANC, GANC, OR51F1, TMPRSS15, GALNT3, ALDH1A3, CNDP2, CMTR1, TRIM43, OR1L8, ATF6, KRTAP10-11, WDR36, TFEC, RARS2, ORC3, LMOD3, OR1E1, FIBIN, UGT2B10, OXSM,
KLHL8, MBOAT4, EPYC, TTYH1, TECRL, CYP4Z1, BMP4, KNSTRN, FCRL5, SUMO4, PNPLA8, KDM4F, OR52N5, OR5D14, PIH1D2, KMO, DCAF8L2, CA1, CRLS1, PTMS, SSBP1, SFRP4, GRB14, RIOK3, NF1,
SLC35G2, OR8D2, IFNA13, OR10S1, MAPK4, OR5W2, MFSD11, USP34, IL23R, AKR1C1, ZNF713, GLCCI1, GKN2, VCX3B, TUBGCP4, OR6N1, OR8J2, DISP1, KDM3A, PIGA, OR2AT4, LPL, SCAF1, GDF10, BICDL1,
OR2T5, FGB, DRD3, ZFP14, EVX2, DEFB118, RUFY1, HSFY1, EIF3E, SLC10A2, FAM43B, ATP5PB, COQ8A, SLC60A1, OR3A3, KLRC4-KLRK1, FOXG1, NR2F1, FAM184A, MIER3, LIPJ, ICE1, AKR1E2, LECT2, CDSN,
GTSF1, LY6S, HSFY2, CDC14A, DDAH1, SLC22A7, RPE65, CAPN13, MNDA, ZP4, PATE2, OR2H2, GKAP1, CLDN10, SPATS1, ZPBP, PNLIP, SULF1, TMEM52B, TCP11, COQ10B, KAT14, LYZL4, LOC105378220, PNKD,
VN1R2, VEGFD, ZSCAN5C, AGXT, CYP3A5, NREP, CPB1, NRAS, CCDC47, BABAM2, GAGE12B, MBTPS2, ITGAV, NDEL1, FANCC, UNCX, MS4A1, CPA5, MPV17L, OR8H3, LPAR4, CLPSL1, MFN1, FRMPD4, MSRB3,
GPA33, GNG11, YY2, PCGF6, CR2, NDUFA8, SLC5A12, FNDC7, CD163, CD200R1L, NKAPL, HECA, ZMAT4, DTHD1, PTPRQ, L3MBTL1, ASB4, GALNTL6, CCDC172, EVI2B, OR4A47, KLHDC2, OR8B3, CHIC1, TSLIG3B,
GFM2, ARHGEF37, NSA2, RMDN2, DENND1C, ALMS1, PCDHGA3, TSPAN32, DHRS7C, MANBAL, RNF222, SULT1C3, FOXO4, OR2AE1, ERCC6L, ADAM20, DEFB128, EIF4EBP2, PITX2, DHRS2, CENPW, FAM216A, F9, COX15, CXCL8,
GYPE, CACNA1D, KRT23, GLYAT, DHDH, IZUMO3, KLRC2, LURAP1L, COL4A6, COL4A5, TAS2R9, LIPK, STAM, MORF4L2, MYH15, PGC, HIVEP2, OOSP1, PYROXD1, ZNF267, UBN2, AK5, H3-3A, RXYLT1, HJV,
GALNT17, SMIM30, OR5D3, ZNF117, GGA1, NAT9, CHMP6, PPIG, RBM27, APBB1IP, POLR3F, ZNF620, EHF, CMC2, GLYATL3, OR5T1, CLEC7A, OR2T11, CNBD1, DEFB110, PRKG2, PMEPA1, IFI16, BCAS4, AGPAT5,
CD101, ZNF619, DHRS9, ELMOD1, RNASE7, OTOL1, LUZP2, OR8S1, CR1, RFTN2, BRINP2, TNFAIP3, DEFB106A, FABP2, NEU3, BCS1L, OR10A4, PCDHGB3, ERV3-1, ABCC9, TAS2R39, LYRM7, CCNG1, CXCL11, GZMH,
MON1B, ZNF444, MARCHF9, DEFB130B, SLC38A12, SMPD2, SORBS2, CASQ1, CASQ2, HLA-B, FAM204A, OR13G1, HSPA4L, EMB, ZNF519, GSTA1, ILDR2, FBXO45, BPIFB6, COL11A2, DEFB119, CCNJ, MAEL, IPO5, ACAD10,
ANKUB1, MED23, ALG13, XPOT, SUCO, OR52A1, POLR1A, GOPC, ZNF879, ADH6, REPIN1, CYLD, ASPN, SNX2, HMSD, DCBLD1, SLC35G1, ZNF664, MS4A4E, RYR1, ENPP3, MBNL1, MLPH, TBX5, CASP10,
NPIPB11, OR10AG1, GPR87, OR2L13, MS4A3, OR51M1, OCLN, MYPN, MTFP1, MALRD1, RBL1, SPRY1, HRNR, SULT1B1, SGF29, SIDT1, GSDMC, FTCDNL1, FOXN3, ZNF304, UTY, ABLIM3, SLC25A33, CTAGE8, NFKBIZ,
IST1, HELT, TRIM58, HPX, OLFML3, NOX4, OR9A2, DAPK1, CTAGE15, TOMM40, APOH, MRPL47, CCDC7, KPNA2, AGR2, ALOX15B, KCTD3, SLC38A11, ETF1, LANCL3, TSHR, SMCO1, NDUFB5, TDO2, MMP26,
SPINK13, FAM229B, TMEM72, EPHX4, LMO7, UMPS, PPARG, RRN3, DEFB103B, TMPRSS11E, OR1Q1, SLC22A10, MALSU1, CCDC81, ZNF681, KIFAP3, RPN2, ANO3, GARIN1B, H2AC11, MINDY4B, TMT1A, ARK2C, VPS13A, ZNF830,
IQCJ-SCHIP1, TTC23, MGP, IL26, WDR17, GLB1L3, DMRTA1, MAPKAPK2, KDM2B, TRAPPC2, ANKS4B, SHOC2, AAR2, SPINK8, SPO11, OR10R2, GLRX5, TRAPPC13, CMC4, RFPL1, DNAJB13, DYTN, WDR72, MTG1, USP30,
SULT1C4, TJAP1, ANGPTL1, EYA4, SNAI2, RNASE6, SDC2, CYP4A22, UBASH3B, OR5M11, UBE2NL, CLCN3, TTC8, CDK10, LARP4, SEC24A, OCSTAMP, HEPACAM2, CA13, OR4C15, USP53, SENP5, OFD1, CSTL1, EPC1,
MNT, NR3C1, NYAP2, ST8SIA3, OR2A1, RAB43, DDX60L, NXPE3, OR6C4, ESM1, ZNF571, TLR4, AWAT1, STK26, KRTAP15-1, MSGN1, OR5M3, NOSTRIN, VDAC2, AP1AR, ESCO2, VN1R5, C3AR1, PLG, NBDY,
SLF1, SHLD3, SORBS3, SKA3, QPCT, GPR65, DCTN3, MRPL15, MTUS2, HSD17B2, KLF7, RBMXL2, KRTAP19-3, SEMG1, OR7G2, AGR3, MYCN, TNMD, SGMS2, NLRP4, SPAG6, IL18R1, PFDN4, GLIS3, OR4C11,
TACC1, HAUS2, OR12D2, ATP1B3, FFAR4, LRRC57, CRISP3, OR52H1, ENAM, TXLNB, LDHB, KBTBD11, HINT3, IFT22, SLC25A16, OR6C6, LIX1, S1PR1, PRKCH, ZNF770, TBX6, AASDHPPT, NPIPB8, SHROOM3, RGMB,
SNU13, PCNX1, PPP1R2C, SRBD1, PHOX2B, KRTAP2-3, CHMP7, HFE, DAOA, TMEM254, RDM1, KRTAP3-3, PSMD14, PXYLP1, CTSA, CTSS, UBA5, GNE, RPTN, OR1J4, AGAP6, SLC31A2, TGFB1I1, DNPEP, TCEANC2,
KCTD20, RANBP3L, PRIMPOL, OR5D18, FAM177B, TSLP, FDCSP, APPL1, HTR2B, SLC40A1, OR4B1, ZKSCAN3, ARL14EP, ARHGEF9, DAND5, ATL1, SNRNP48, GCM1, FCAR, PPP1R3A, KCTD5, OR52I1, ZNF396, NUMB, MYRIP,
AMELX, ELMOD2, OR4X1, SMCO3, DGKB, CLVS2, PLXNA4, SPATA6L, THSD4, HBZ, PCGF1, TTLL3, ACTBL2, GIMAP1, PBOV1, TAS2R8, ZNF880, CLPTM1, DDR2, FOXR2, MSS51, LRRC52, OR2B6, PCDHB4, SCOC,
MAGEA8, AKR1C4, SLC6A5, BTN3A3, ZNF16, PCDHA9, PRB4, PRRG2, SP140, TLR1, TLR6, SEMA3C, CCR5, PHTF2, AIMP1, ABCA8, ZNF705G, BCO2, SERPINA7, SLC48A1, GCG, TRIM39, GIMAP1-GIMAP5, OR9G9, PARVB,
RAG2, TASOR2, WASHC4, CPHXL2, INTS6L, OR8U3, SMIM47, TEX50, CFH, OR52N4, PTPMT1, IFT88, FKBP1B, ABLIM1, KLHL15, RAB27B, LSM6, HOXA2, B4GALNT2, SMIM19, SERPINI2, CAPZA2, CCL18, OR1E2, TRIM55,
OR5D13, KLRB1, KRTAP19-5, FLVCR1, OR2T12, CLK4, FOSB, DNAJC21, EXOSC3, PCYT1B, QSER1, GALNT15, ANKRD1, GEMIN2, IFT54, ANKRD30B, ZNF480, OR4C45, PPP4R4, KRTAP4-8, ABRACL, WAC, PCDHGA11, RNASE3, SPAG5,
NWD1, MPP2, CACYBP, SPX, RASSF9, OR2G6, LRRC61, LARP7, TRIM40, DTNA, OR52B6, TMEM218, ARPP21, PERP, KRTAP4-11, ADGB, OR4S2, PGAP1, TNFSF11, SNX7, OR10A3, OR4C3, PCDHB3, OR4K15, THAP5,
RCBTB2, MAGEB10, EQTN, SOX4, SMPDL3B, PCDHB16, SNX21, INO80B, DSG1, DEPDC4, STXBP3, SLC11A2, HIF1AN, MRPS30, ARL14EPL, OR52E5, UFL1, TNNC2, MYH8, GPX3, HPS1, EIF4B, SUCLG1, GET1, PLAAT3,
PLPPR5, LINC02610, ZNF300, SMIM17, LRRC19, SLC22A24, OCIAD1, DIAPH3, POLR3B, PRAMEF12, KCNS1, GP2, SECISBP2L, DACT1, KRTAP21-2, LRRC74A, ANGEL1, IDNK, KCNU1, LGALS3, MYO16, B3GNT5, SEC24D, TRIM48, OR51L1,
HEPH, CABS1, NCF2, NDST4, CD2, UQCRC2, FEZ2, MTNR1B, PIK3CG, CATSPER2, NHLRC2, CCDC169-SOHLH2, TMLHE, HAO1, GARS1, RIPOR3, H2BK1, ANTXR2, MAB21L3, OR9Q1, CACFD1, CALD1, U2SURP, ZNF451, SNRPA1,
TNFSF13B, ZNF577, SYCE1L, FMNL1-AS1, OR2I1, SAMSN1, GPC6, CTSK, FCRL4, NOAZFP, DNTT, PPIAL4A, CDH19, TMED6, AMOTL1, SERPINB10, FBXL5, FUZ, RORA, LYZL1, PIAS1, LPA, SLC25A26, OTX2, SGCD,
BLOC1S5, VCX, GNAL, GNRH1, ZBED11, CACNG1, GPR22, GABRA5, SWT1, SAC3D1, VPS45, COX7A2, AMBP, FCGR2B, KDM4A, RBMS3, METAP2, GPM6A, PKHD1, OR51E1, MGAM, TUBGCP5, DEUP1, OOSP4B, CHST7,
PHACTR1, KRT35, DCT, OR4A16, CNKSR2, PSMD8, APPL2, DTWD1, FZD6, ABCA12, NR2E1, FAM227B, ADRA1B, CCDC83, ABCA5, ATOH8, CCT6B, PARM1, RNPC3, NXT2, HEATR6, ZNF17, CD274, LYRM1, CDC16,
ERI2, PAK4, RNF24, DNMBP, GKN1, SMC6, STX19, BRIX1, MARCHF7, GPC3, PLD3, CDCA4, APOL3, KRTAP8-1, UCHL1, SCTR, MUC21, WDR54, KIF20B, DTX3L, REG3A, PA2G4, RUNX1, VWA5A, DKK1,
ADGRL3, IGBP1, TSPYL6, LRRC9, CTXN3, SAMD7, PCDHA12, CNGB3, MROH9, KRTAP19-6, LRRC4C, SKAP2, JPH2, LIMK2, IL10RB, OR1G1, NEUROD4, KRTAP20-2, FABP12, KTN1, FAM3C, RRAS, RAB14, CPNE8, TRIM14,
NR1H4, HRH4, CDK5RAP2, OR13H1, OR4A5, WASHC2A, WASHC2C, PTPN13, SLC17A1, LAMB1, KLHDC1, MOB4, MRPS17, F13B, LYZ, AICDA, CAMLG, PCDHGA6, OS9, GOLGA6D, GOLGA6C, GOLGA6B, OR5H14, ADAMDEC1, RGSL1,
RBAK-RBAKDN, KRTAP19-2, TM2D1, OR6C75, KRT12, SLTM, SACK1F, TMEM154, EXOSC7, DDX5, ADGRF1, MMP2, KCTD11, OR56B1, TRAM1L1, PIAS2, STOML3, ZFC3H1, GALM, CSNK2B, OR5AS1, ZNF268, ITIH1, MPP4, SPHK1,
PHEX, APOBR, ARRDC4, TGFBR1, SPRR1B, OR12D1, LBR, CCDC149, PZP, DGAT2L6, SUV39H1, OR2A42, HMGCR, ANKRD29, TANGO6, OR52A5, GNL3, RPL22L1, IFNA1, SRY, PVRIG, FAM170A, PCDHA8, GOLGA6L9, GOLGA6L4,
ANXA10, TMEM232, UGT2B28, FRK, NPIPB3, NPIPB4, METTL6, SOAT1, SMC5, CSF2, CLDN18, CCDC198, ACOD1, TAFA4, CFAP206, ITGA4, KRTAP1-4, KRT39, ERVV-2, KRT33B, LDLRAD2, PEX11G, CFDP1, ZNF596, C2CD4A,
KDM8, CNOT12, ACSF3, TFAP2B, ACSM3, ATXN1L, ERP29, SGCA, NDUFB4, SLC39A12, SLC39A13, MRPS34, TRIM39-RPP21, ZNF354C, PPIAL4D, PPIAL4G, SPRR1A, CCT3, CHGB, TRPC6, OR2T27, CEP290, TINAGL1, NDST3, CYB5R4,
TXLNA, PCDHA1, MAP1LC3C, DMTF1, INO80C, UGT2A2, CDK7, CDK8, CLDN24, ARHGAP18, PNPLA5, MLANA, ZNF727, LRATD1, GARIN2, PPIAL4H, OR9H1, RAB6C, NAT8, AGMO, PLCD4, SYNPO2, GRIA4, TAAR5, LRRC18,
COX7B2, CGB5, DHDDS, SPG11, NCR3LG1, UBAP2L, IFNK, RTP1, STX8, NAA15, KCNRG, FBXL2, TRIAP1, SCAND1, SGK1, SPATA31D4, SPATA31D3, OOSP2, CFAP52, SLC1A3, LELP1, SPCS3, CXCL13, SCYGR3, ACSS2,
MKRN2OS, IL21, PLOD3, DCK, DLX6, HOXD9, PSMA3, GXYLT2, DNAJB6, NUP62CL, EMCN, RXRG, BRPF3, TRAF3IP2, RPL36, SENP6, ADH1B, ADH1A, OR2J2, ADAMTS6, FER1L6, FAM3D, MRPL1, DRAXIN, G6PC1,
ETDB, KRTAP3-2, IFNW1, LMOD1, PDGFRL, MMRN1, CYP4B1, PLEKHB2, XCL2, PTPRC, MBD4, MTMR1, MRS2, TSPO2, ABCC11, OPN1MW3

Gene list: HOXA1
homeobox A1. In vertebrates, the genes encoding the class of transcription factors called homeobox genes are found in clusters named A, B, C, and D on four separate chromosomes. Expression of these proteins is spatially and temporally regulated during embryonic development. This gene is part of the A cluster on chromosome 7 and encodes a DNA-binding transcription factor which may regulate gene expression, morphogenesis, and differentiation. The encoded protein may be involved in the placement of hindbrain segments in the proper location along the anterior-posterior axis during development. Two transcript variants encoding two different isoforms have been found for this gene, with only one of the isoforms containing the homeodomain region. [provided by RefSeq, Jul 2008] (NCBI Entrez Gene Database, 3198)
Link: https://ncbi.nlm.nih.gov/gene/3198
